Gene set: Siderosis
Species: Homo sapiens
Database: Harmonizome dataset DisGeNET Gene-Disease Associations
Link: https://www.disgenet.org/browser/0/1/0/C0037061
Set type: disease
Association: gene-disease associations curated from genetic association studies
Measurement: genetic association by data aggregation from genome-wide association and other genetic association studies

Genes (21):
ALB, APOE, CRLF1, CSF2, GABPA, GAD1, GFAP, GPT, HAMP, HFE, HMOX1, INS, LAMC2, MDFIC, NFE2L2, PITX3, SLC40A1, SNCA, TFRC, TNF, TTR
